Metarhizium guizhouense ARSEF 977: curated Gene Ontology annotations
Source: UniProt-GOA
Evidence codes: ISS sequence or structural similarity

cell surface (cellular component, GO:0009986)
- Mlac1 (Laccase 1): located in, ISS
